GOMF_HISTONE_DEACETYLASE_REGULATOR_ACTIVITY
Homo sapiens, MSigDB 2026.2.Hs, GO molecular function

histone deacetylase regulator activity

Exact source: GO:0035033

Members (6):
HOPX, ING2, MAPK8, SKI, TP53, UCN
